Organism: Rattus norvegicus
Source: Rat Genome Database disease ontology annotations
Further genes annotated only to more specific terms: 1088
Evidence codes: IEP expression pattern; ISO sequence orthology

Genes annotated directly (2):
- Cebpa (CCAAT/enhancer binding protein alpha): ISO PMID:14769913
- Ppargc1a (PPARG coactivator 1 alpha): IEP PMID:24336883

Disease: Diseases of the Aged
The range of diseases that occur mostly in the elderly.
Identifier: DOID:9007801
Synonyms: aging-associated diseases; diseases of the elderly
Parent terms: is a disease
Child terms with annotated genes: osteoporosis (165); dementia (660); macular degeneration (158); osteoarthritis (257); Presbycusis (20); Premature Aging (64); Sarcopenia (22); senile cataract (20)
